Organism: Homo sapiens
Source: Harmonizome
Disease- or phenotype-causing gene mutations for heritable human diseases or phenotypes curated from biomedical publications

## mucopolysaccharidosis type ivb (morquio)
Genes: GLB1

## fanconi anemia, complementation group f
Genes: FANCF

## peroxisome biogenesis disorder 4a (zellweger)
Genes: PEX6

## spermatogenic failure 2
Genes: MSH4

## {bleeding disorder, platelet-type, 13, susceptibility to}
Genes: TBXA2R

## immunodeficiency 18, scid variant
Genes: CD3E

## bleeding disorder, platelet-type, 8
Genes: P2RY12

## squamous cell carcinoma, head and neck
Genes: TNFRSF10B

## mental retardation, autosomal recessive 28
Genes: MRT28

## proteinuria, low molecular weight, with hypercalciuric nephrocalcinosis
Genes: CLCN5

## nephronophthisis 2, infantile
Genes: INVS

## mental retardation, autosomal recessive 39
Genes: TTI2

## {stature qtl 19}
Genes: STQTL19

## alpha-thalassemia/mental retardation syndrome, type 1
Genes: HBHR

## immunodeficiency 12
Genes: MALT1

## ?sarcoma, synovial
Genes: SSX1, SSX2

## guttmacher syndrome
Guttmacher syndrome is an extremely rare syndrome characterized by hypoplastic thumbs and halluces, 5th finger clinobrachydactyly, postaxial polydactyly of the hands, short or uniphalangeal 2nd toes with absent nails and hypospadias. (Orphanet Rare Disease Ontology, Orphanet_2957)
Genes: HOXA13

## lymphoproliferative syndrome, x-linked, 2
Genes: XIAP

## {obesity, severe, and type ii diabetes}
Genes: UCP3

## ataxia, posterior column, with retinitis pigmentosa
Genes: FLVCR1

## congenital disorder of glycosylation, type ib
Genes: MPI

## charcot-marie-tooth disease, type 2j
Genes: MPZ

## myopia 14
Genes: MYP14

## cataract 6, multiple types
Genes: EPHA2

## microcephaly 6, primary, autosomal recessive
Genes: CPAP

## {epidermolysis bullosa dystrophica, autosomal recessive, modifier of}
Genes: MMP1

## c4b deficiency
Genes: C4B

## charcot-marie-tooth neuropathy, x-linked dominant, 1
Genes: GJB1

## hypothyroidism, central, and testicular enlargement
Genes: IGSF1

## ?immunodeficiency 25
Genes: CD247


Collection: OMIM Gene-Disease Associations
